Greig cephalopolysyndactyly syndrome
Homo sapiens, Rat Genome Database disease ontology annotations

An acrocephalosyndactylia that has material basis in mutation in the GLI3 gene which results in abnormal development located in limb, located in head, located in face.

Identifier: DOID:14761
Synonyms: cephalopolysyndactyly syndrome; GCPS; Greig cephalopolysyndactyly (GCPS) syndrome; Greig syndrome; polysyndactyly with peculiar skull shape; polysyndactyly with peculiars skull shape
Parent terms: is a autosomal dominant disease; is a acrocephalosyndactylia; is a syndrome
Evidence codes: EXP inferred from experiment; IAGP association of genotype and phenotype; ISS sequence or structural similarity

Genes annotated directly (1):
- GLI3 (GLI family zinc finger 3): EXP from CTD PMID:10441342; IAGP from ClinVar; IAGP from OMIM; 16 more
